Myoepithelial Cells
Homo sapiens, Enrichr library PanglaoDB Augmented 2021

Set type: marker genes of a cell type
Resource: https://panglaodb.se/

Genes (115):
- ACTA2 (actin alpha 2, smooth muscle)
- ACTG2 (actin gamma 2, smooth muscle)
- ADGRF4 (adhesion G protein-coupled receptor F4)
- AHNAK2 (AHNAK nucleoprotein 2)
- ALDH1A3 (aldehyde dehydrogenase 1 family member A3)
- AMOTL2 (angiomotin like 2)
- ANO1 (anoctamin 1)
- ANXA8L1 (annexin A8 like 1)
- ARSI (arylsulfatase family member I)
- BDKRB2 (bradykinin receptor B2)
- BNC1 (basonuclin zinc finger protein 1)
- CA3 (carbonic anhydrase 3)
- CARD10 (caspase recruitment domain family member 10)
- CAV1 (caveolin 1)
- CAV2 (caveolin 2)
- CD109 (CD109 molecule)
- CDC42EP5 (CDC42 effector protein 5)
- CDH3 (cadherin 3)
- CLCA2 (chloride channel accessory 2)
- CLDN1 (claudin 1)
- CNN1 (calponin 1)
- COL12A1 (collagen type XII alpha 1 chain)
- COL16A1 (collagen type XVI alpha 1 chain)
- COL17A1 (collagen type XVII alpha 1 chain)
- COL1A1 (collagen type I alpha 1 chain)
- COL4A1 (collagen type IV alpha 1 chain)
- COL4A2 (collagen type IV alpha 2 chain)
- DSP (desmoplakin)
- EFEMP1 (EGF-like fibulin extracellular matrix protein 1)
- EGFR (epidermal growth factor receptor)
- EHD2 (EH domain containing 2)
- EMP1 (epithelial membrane protein 1)
- EPHA2 (EPH receptor A2)
- ERBB2 (erb-b2 receptor tyrosine kinase 2)
- F3 (coagulation factor III, tissue factor)
- FAM114A1 (family with sequence similarity 114 member A1)
- FBLIM1 (filamin binding LIM protein 1)
- FERMT1 (FERM domain containing kindlin 1)
- FGFBP1 (fibroblast growth factor binding protein 1)
- FHL2 (four and a half LIM domains 2)
- FKBP9 (FKBP prolyl isomerase 9)
- FRMD6 (FERM domain containing 6)
- FST (follistatin)
- GJB3 (gap junction protein beta 3)
- GJB5 (gap junction protein beta 5)
- GNG12 (G protein subunit gamma 12)
- GPX8 (glutathione peroxidase 8 (putative))
- GRWD1 (glutamate rich WD repeat containing 1)
- HSPG2 (heparan sulfate proteoglycan 2)
- IGFBP6 (insulin like growth factor binding protein 6)
- ITGA3 (integrin subunit alpha 3)
- ITGB6 (integrin subunit beta 6)
- JPH2 (junctophilin 2)
- KRT14 (keratin 14)
- KRT15 (keratin 15)
- KRT16 (keratin 16)
- KRT17 (keratin 17)
- KRT5 (keratin 5)
- KRT6A (keratin 6A)
- KRT6B (keratin 6B)
- KRT7 (keratin 7)
- LAMA3 (laminin subunit alpha 3)
- LAMB2 (laminin subunit beta 2)
- LAMB3 (laminin subunit beta 3)
- LAMC2 (laminin subunit gamma 2)
- LRIG3 (leucine rich repeats and immunoglobulin like domains 3)
- LTBP2 (latent transforming growth factor beta binding protein 2)
- MDFI (MyoD family inhibitor)
- MME (membrane metalloendopeptidase)
- MMP14 (matrix metallopeptidase 14)
- MXRA5 (matrix remodeling associated 5)
- MYH11 (myosin heavy chain 11)
- MYL9 (myosin light chain 9)
- MYLK (myosin light chain kinase)
- MYO1C (myosin IC)
- MYOF (myoferlin)
- NGFR (nerve growth factor receptor)
- NTF4 (neurotrophin 4)
- NTN4 (netrin 4)
- OSMR (oncostatin M receptor)
- PALLD (palladin, cytoskeletal associated protein)
- PARVA (parvin alpha)
- PERP (p53 apoptosis effector related to PMP22)
- PKP1 (plakophilin 1)
- PKP3 (plakophilin 3)
- POSTN (periostin)
- PPIC (peptidylprolyl isomerase C)
- PXN (paxillin)
- RHBDF1 (rhomboid 5 homolog 1)
- RHOD (ras homolog family member D)
- RND3 (Rho family GTPase 3)
- S100A14 (S100 calcium binding protein A14)
- S100A16 (S100 calcium binding protein A16)
- S100A2 (S100 calcium binding protein A2)
- SDC1 (syndecan 1)
- SDC4 (syndecan 4)
- SEMA3F (semaphorin 3F)
- SERPINB5 (serpin family B member 5)
- SERPINB7 (serpin family B member 7)
- SFN (stratifin)
- SH3RF2 (SH3 domain containing ring finger 2)
- SMIM3 (small integral membrane protein 3)
- SNAI2 (snail family transcriptional repressor 2)
- SPHK1 (sphingosine kinase 1)
- SRPX2 (sushi repeat containing protein X-linked 2)
- TACSTD2 (tumor associated calcium signal transducer 2)
- TEAD3 (TEA domain transcription factor 3)
- TINAGL1 (tubulointerstitial nephritis antigen like 1)
- TM4SF1 (transmembrane 4 L six family member 1)
- TNC (tenascin C)
- TP63 (tumor protein p63)
- TPBG (trophoblast glycoprotein)
- TRIM29 (tripartite motif containing 29)
- WWTR1 (WW domain containing transcription regulator 1)
- YAP1 (Yes1 associated transcriptional regulator)
